Gene list: rRNA 3'-end processing (GO:0031125)
Species: Danio rerio
Database: FishEnrichr library GO Biological Process 2018
Set type: genes annotated to a Gene Ontology biological process

Genes (9):
- eri1 (exoribonuclease 1)
- exosc2 (exosome component 2)
- exosc3 (exosome component 3)
- exosc7 (exosome component 7)
- exosc8 (exosome component 8)
- exosc9 (exosome component 9)
- gnl3 (G protein nucleolar 3)
- rps21 (ribosomal protein S21)
- rpsa (ribosomal protein SA)
